Organism: Homo sapiens
Source: Enrichr library Rummagene transcription factors
Set type: gene sets mined from supplementary tables of open-access papers
Resource: https://rummagene.com/

Genes (532):
CNOT2, IPO8, ANP32E, SH2B3, NIPBL, LLPH, NDRG1, PAIP1, LUC7L2, TNFRSF10D, FAM222B, RBMX, BTBD9, ARRDC1, KIAA0930, TNKS2, AKT1, EEF2, ATXN2L, ZNF770, TLN1, RPS8, PI4KB, TBC1D15, CEP20,
LASP1, H2AC19, KMT2D, NFIC, ABCF2, RARG, CDKN1B, HDAC5, TWF1, FLII, ZC3H7B, COBLL1, NACC1, MLF2, ALDOA, SLC4A7, TNPO1, PLEKHA3, CNPPD1, HBS1L, SNAPC4, SOD2, LMBR1L, SMN1, TRIM28,
PAK4, TUT1, HIC2, ZNF267, KIAA1143, NRBP1, ACBD5, EDC3, SNX6, KLC2, AMD1, PPIL3, RBBP6, ZC3H18, C1RL, ECHDC1, ARID3A, HSP90AA1, SOCS7, PDAP1, HNRNPDL, PNPO, UCK1, HNRNPD, DVL3,
TTLL12, RIF1, IRF2BP2, CCNT2, DRAP1, MOGAT1, TMEM242, MIER1, SP1, PXN, FCSK, ZNF732, RXRA, CMTM3, SHMT2, ALDH3B1, MAP7D1, PLD3, ZYX, NUP98, MT-CO2, NPM3, USP47, TBL1XR1, RLIM,
SLC1A5, DNMT1, MMS22L, IPPK, PPP2R1A, CDIPT, SLC25A12, TNFRSF10A, MBNL1, GPS1, OSCAR, HMGB1, PDCD4, GABPB1, POU2F2, KDM6B, TMUB1, PFKL, H6PD, GTF2H3, CHURC1, SPCS3, CIAPIN1, RAVER1, KIFAP3,
RAB40C, TUBB, SBF1, G2E3, PKM, RNF40, ARPP19, VAV3, ZNF708, CANT1, TNRC18, HNRNPUL1, HNRNPA1L3, BAHD1, RPL9, ATG9A, YIPF4, HLX, AGO2, DHX9, MARK4, TTC4, RHBDF2, PPP1R12C, CDC34,
CHD1, MRPS2, ERGIC2, FAM91A1, DSN1, UBA3, CCDC186, DBT, MRPS18B, CCNG1, ATG14, TET3, MEPCE, KRABD5, HYCC2, PAXBP1, LIMK1, ZBTB7B, IQSEC1, HSPA1B, GOLT1B, NAP1L1, BAK1, MAT2B, DEGS1,
CYLD, PARP1, PSMD11, CNTRL, UBXN6, ZFYVE16, HSP90AA4P, CALU, ZNF208, WBP1L, PFKFB2, ARRB2, TRAT1, HBP1, FNDC3A, ECSIT, ZNF595, PIGS, ZNF429, VPS13C, RPL7A, PARP16, PARVG, MAP2K7, TMED5,
PPP1R12A, ORC4, ATG5, EPN1, TRIP12, ZNF324B, PPP2CA, ATM, NDUFS2, SETD1B, ZC3H11B, HNRNPA1L2, LRRC58, ZBTB34, TAB2, HDGF, ZNF718, TESK1, SFT2D3, USP37, BZW1, MTA1, TMEM161A, PRR13, EXOSC2,
CDK16, RNF44, OXR1, SUMO1, MAFG, SHISA5, LIMD2, SLC39A6, USP15, ROCK2, LZIC, IL21R, MTFR1L, LRRC40, SLC35C1, ERI1, ULK1, C2CD2, DCAF12, HNRNPA3, ATE1, EPS15L1, PGM3, SP100, IL6R,
SMARCAD1, DDB1, TRAPPC14, TNFRSF10C, MOB4, DNM1L, MAP3K2, RBL1, KRAS, POLL, RNMT, SH3GL1, TPP1, UBE2Q2, NOD2, STX7, PPP1R10, SMARCA4, ESYT1, CSF1, SLC2A6, STRIP1, SGTB, ZNF91, PATZ1,
TAF9, TMPPE, EIF4G2, SH3BP2, ZNF629, CNNM4, PER2, DYRK1B, SYVN1, AKAP17BP, GALNT1, H2AC18, NAA15, TOR1AIP2, KCTD21, CIC, DESI1, RTCA, MIMS1, PSMA2, GRK6, ZNF716, ZNF324, PPP1R37, PHLPP2,
LARP1, FAM193A, IKZF4, SEPTIN7, UNC13D, COPB1, ABCA2, USP35, CFL1, TACO1, NCOR2, IRF2BPL, TASOR, ITPRIPL2, SET, ARHGEF6, SF3B3, UPF1, SYF2, GYS1, BAG6, KHSRP, SLC35A4, SLC4A2, DNAJC10,
PLEKHO2, VAT1, PPARGC1B, BRI3BP, SRCAP, CAMTA2, PGAM1, ALMS1, ZNF99, AZIN1, DNTTIP2, DGCR2, ZNF490, PCIF1, AK3, NFATC1, ATG4C, ITPR2, ELMOD2, CRTC2, HNRNPA1, ASXL2, FMC1-LUC7L2, PRIM2, TRAF7,
ZNF90, FKBP8, CHST15, RAB3GAP2, CPTP, MTDH, PPIL4, VPS41, FIZ1, CREM, MLXIP, FOSL2, PRR12, MED16, WIPF2, NUP62, CDV3, INPPL1, ZNF729, MLLT1, NFE2L1, MT-CO1, ZNF728, TPCN1, ATP2B1,
TSN, MIDN, DNAJB9, ELF4, TP53, RO60, DENND4B, ZSCAN22, STK25, ATXN2, LRCH4, SMU1, RRP15, PLAGL2, PTGES2, ATP13A1, APPL1, HNRNPU, TOR2A, TUSC2, GOLGA4, TNFRSF10B, NCKIPSD, LSM14A, ASCC3,
MDM4, ZNF117, UBA2, HIF1A, PRRC2A, TSEN15, ZNF609, NSA2, NUFIP2, PDE12, RAP1B, COPS2, ACAP2, RPS6KA1, BPNT1, SRSF7, NKRF, SLC30A7, MGAT4A, RHOC, RAB5B, NCEH1, SHOC2, KDM2A, ZDHHC20,
COPS8, AKT3, SETSIP, LETM1, NUCB2, SKI, PBX2, ZFP36L1, CORO7, MIB1, FBXL18, HCFC1, CEP170B, NKIRAS2, ATP6AP1, PTAR1, PLXND1, RPS6KB2, CSNK1D, RAP1BL, GGA3, ZNF107, NOTCH1, SLC39A1, NF2,
PYROXD1, SLC38A7, RAB11B, WDR82, PIP5K1C, PCMTD1, ABCF2-H2BK1, TOPORS, PSMD7, HECTD3, RNF149, DUSP22, CDC25B, NFKB2, FMC1, SUOX, RBM39, SEMA4D, SGSM2, ZER1, NUCLEOLIN, SNRPA, MOB1A, BCL7B, SMN2,
SERINC1, BRD4, ADD1, FASN, MTF2, MED29, TRIM37, FHOD1, TTC9C, NAA35, WIZ, LSM6, VPS26A, VAC14, DNASE2, ARFGAP1, MATCAP1, SAMD4B, RPAP1, LRRC41, PGAM4, HAUS6, CUX1, DPM2, MMP17,
ZMYM2, NOP58, CEP135, DDX18, ZNF726, KMT2B, MAST3, SYNE3, ZNF644, USO1, GNAI2, E2F3, MYO18A, ZNF687, DOT1L, EIF1AD, TAOK2, ZC3H11A, U2AF2, AGO1, CPSF7, SERBP1, RPS3, MINK1, ZNF880,
AATF, UBE2M, USP16, CIZ1, AKAP17A, BRWD1, FLOT2

Set: PMC6977700-aging-12-102667-s006..xlsx-Sheet1-The Identified 1173 Dysregulated LmiRM-CTs In MI Using Our Method MITF
Study: PMC6977700
